Organism: Mus musculus
Source: MSigDB 2026.2.Mm, Mammalian Phenotype Ontology

Members (5):
Cpne7, Ibsp, Il1b, Postn, Wnt10a

Gene list: MP_ABNORMAL_TOOTH_PHYSIOLOGY
any functional anomaly of the hard or soft tissues of the skeletal element within the mouth that is composed of dentine and used to procure or masticate food
Exact source: MP:0031623
